HCC1171
Homo sapiens, Harmonizome dataset CCLE Cell Line Gene Mutation Profiles

Set type: cell line
Association: gene-cell line associations by mutation of gene in cell line
Measurement: gene mutation by hybrid capture sequencing

Genes (94):
- PTPN11 (protein tyrosine phosphatase non-receptor type 11)
- KMT2C (lysine methyltransferase 2C)
- ADAMTS20 (ADAM metallopeptidase with thrombospondin type 1 motif 20)
- FN1 (fibronectin 1)
- KRAS (KRas proto-oncogene, GTPase)
- EPHA6 (EPH receptor A6)
- PCDH15 (protocadherin related 15)
- FLT3 (fms related receptor tyrosine kinase 3)
- PRKDC (protein kinase, DNA-activated, catalytic subunit)
- EIF4E (eukaryotic translation initiation factor 4E)
- AKAP12 (A-kinase anchoring protein 12)
- ILK (integrin linked kinase)
- BRCA2 (BRCA2 DNA repair associated)
- TOP2B (DNA topoisomerase II beta)
- MCF2 (MCF.2 cell line derived transforming sequence)
- ACACA (acetyl-CoA carboxylase alpha)
- ADAM17 (ADAM metallopeptidase domain 17)
- TLE1 (TLE family member 1, transcriptional corepressor)
- MECOM (MDS1 and EVI1 complex locus)
- GRIA3 (glutamate ionotropic receptor AMPA type subunit 3)
- STK31 (serine/threonine kinase 31)
- ADGRG4 (adhesion G protein-coupled receptor G4)
- CSMD3 (CUB and Sushi multiple domains 3)
- TP63 (tumor protein p63)
- PTPRD (protein tyrosine phosphatase receptor type D)
- TIE1 (tyrosine kinase with immunoglobulin like and EGF like domains 1)
- ARHGEF10 (Rho guanine nucleotide exchange factor 10)
- TP53 (tumor protein p53)
- MCM3AP (minichromosome maintenance complex component 3 associated protein)
- TFR2 (transferrin receptor 2)
- ASPH (aspartate beta-hydroxylase)
- PKHD1 (PKHD1 ciliary IPT domain containing fibrocystin/polyductin)
- KDM5A (lysine demethylase 5A)
- MAP3K1 (mitogen-activated protein kinase kinase kinase 1)
- CYB5R4 (cytochrome b5 reductase 4)
- CTBP2 (C-terminal binding protein 2)
- NPR1 (natriuretic peptide receptor 1)
- LRP1B (LDL receptor related protein 1B)
- HIPK1 (homeodomain interacting protein kinase 1)
- TTN (titin)
- TMEM123 (transmembrane protein 123)
- GRIN2B (glutamate ionotropic receptor NMDA type subunit 2B)
- FLI1 (Fli-1 proto-oncogene, ETS transcription factor)
- EXT1 (exostosin glycosyltransferase 1)
- EPHA3 (EPH receptor A3)
- ACVR2A (activin A receptor type 2A)
- NFATC1 (nuclear factor of activated T cells 1)
- GRIN2A (glutamate ionotropic receptor NMDA type subunit 2A)
- EPHB1 (EPH receptor B1)
- SNX19 (sorting nexin 19)
- RECQL4 (RecQ like helicase 4)
- ITPR2 (inositol 1,4,5-trisphosphate receptor type 2)
- ADGRB1 (adhesion G protein-coupled receptor B1)
- ADAM28 (ADAM metallopeptidase domain 28)
- EPHA5 (EPH receptor A5)
- MAF (MAF bZIP transcription factor)
- CEP43 (centrosomal protein 43)
- CHD8 (chromodomain helicase DNA binding protein 8)
- CSNK1D (casein kinase 1 delta)
- CLTCL1 (clathrin heavy chain like 1)
- UNC13C (unc-13 homolog C)
- MTOR (mechanistic target of rapamycin kinase)
- MYH11 (myosin heavy chain 11)
- KMT2A (lysine methyltransferase 2A)
- NOTCH4 (notch receptor 4)
- HDLBP (high density lipoprotein binding protein)
- FHIT (fragile histidine triad diadenosine triphosphatase)
- NEK3 (NIMA related kinase 3)
- TCF21 (transcription factor 21)
- RPS6KL1 (ribosomal protein S6 kinase like 1)
- HNF1A (HNF1 homeobox A)
- TRPS1 (transcriptional repressor GATA binding 1)
- PRKCB (protein kinase C beta)
- FBN2 (fibrillin 2)
- COL3A1 (collagen type III alpha 1 chain)
- ETV1 (ETS variant transcription factor 1)
- HIF1A (hypoxia inducible factor 1 subunit alpha)
- HOXC11 (homeobox C11)
- CSPG4 (chondroitin sulfate proteoglycan 4)
- PRKCA (protein kinase C alpha)
- ITPR1 (inositol 1,4,5-trisphosphate receptor type 1)
- VEGFC (vascular endothelial growth factor C)
- AKAP9 (A-kinase anchoring protein 9)
- NCAM1 (neural cell adhesion molecule 1)
- STK24 (serine/threonine kinase 24)
- OXSR1 (oxidative stress responsive kinase 1)
- FLNC (filamin C)
- GUCY2C (guanylate cyclase 2C)
- KCNH2 (potassium voltage-gated channel subfamily H member 2)
- CACNA1F (calcium voltage-gated channel subunit alpha1 F)
- CIT (citron rho-interacting serine/threonine kinase)
- PAX3 (paired box 3)
- CDK11B (cyclin dependent kinase 11B)
- SMURF2 (SMAD specific E3 ubiquitin protein ligase 2)
